AP3S1
Homo sapiens, Harmonizome dataset Pathway Commons Protein-Protein Interactions

adaptor-related protein complex 3, sigma 1 subunit.  (NCBI Entrez Gene Database, 1176)

Link: http://www.ncbi.nlm.nih.gov/gene/1176
Set type: interacting protein
Association: protein-protein associations from low-throughput or high-throughput protein-protein interaction data
Measurement: association by data aggregation

Genes (899):
ACTN1, FANCI, RAP1A, DNAAF5, ZWILCH, SEC61G, COG5, LRRFIP1, ARHGEF26, LAMP1, PNN, LASP1, SCARB2, TMOD2, SPC25, CDC23, TSPAN8, SLC25A24, ARF5, PFKP, FEN1, RDX, RABL2A, PLCD3, PPP2R1B,
DNM1L, LGALS4, FCSK, PPIB, COPS7A, DYNLL1, SCAMP1, KLC2, ANKFY1, STX7, SARNP, DYNC1I2, PTP4A1, PTPN1, TXLNA, VANGL1, RCC2, CLINT1, TSG101, CPLX1, DUSP3, ACTR1A, MON2, KLC1, IST1,
CLTC, HAUS3, AGK, GBF1, PDCD4, SEC61B, UBA1, SNX15, CIB1, CDC42SE2, USP9X, SPTBN1, HSPA12A, NRAS, TPD52L2, POTEE, GRTP1, AP1S1, COPS6, ACTA2, ERAP1, RHOG, SNX9, GADD45GIP1, TAP1,
TRAPPC3, SGPL1, MAP2K2, ALDH1B1, NCSTN, RHOF, ANAPC7, SH3GL2, SFT2D2, SLC30A9, G6PD, DNM2, MLLT3, PPL, DOCK5, UBXN1, EPCAM, FNTA, VPS35, LAMP2, NKIRAS2, SAP18, NF1, ANXA1, CUL2,
TTC19, KIF5A, ARHGEF1, MAP1S, LIN7C, NEK9, MYH11, IPO5, PLAA, CLTCL1, PHLDA2, EXOC2, PITPNA, HLA-A, FNBP1L, VASP, PPIA, CLTA, ARHGEF10L, SEPTIN7, TRAPPC4, ZC3H18, SMC1A, GNAQ, PITPNM1,
CUL4A, BLOC1S2, GSK3B, WLS, ILF3, SCAMP2, WASHC5, RAN, CSNK1D, SPTAN1, VPS52, HMGB1, NAPG, CDH1, KNTC1, TUBGCP2, SNAP23, CSE1L, PFKFB2, TSC1, TTC39B, CISD2, EXOC6, GALC, AXIN1,
TBC1D1, CYTH3, HADHB, MAPK14, TBC1D4, NEDD1, SEPTIN9, MARCKSL1, CYFIP1, SNF8, RAB13, AIMP1, RAB5C, WASHC4, ZNRD2, VAMP3, ACBD5, BZW2, PPT1, VPS11, ARL5A, PCNA, RIC8A, ACAP2, SNX14,
RAP1GDS1, SCAMP4, PHACTR4, TNK1, PPP2R1A, MAD2L1, SYNJ2BP, FGD4, KHDRBS1, GOLT1B, RAB1B, TAP2, DYNC1LI1, VSNL1, ARFGEF1, PLCB3, KIF5B, CADM1, COPS2, ACADVL, TAGLN2, LSG1, RPS15, NUDC, SH3GLB1,
YWHAH, CSK, SRRM2, SNRPB, RANGAP1, MAP7, SNX17, FERMT1, MAPK3, SNX4, OSBP, ITGA2, CSNK2B, LLGL2, SNAPIN, PLA2G12A, ANP32B, TM9SF1, STARD7, RAC1, AP3S2, CHEK1, ARRB1, IQGAP2, ATP6V1C2,
PLEK2, SEC23A, BAIAP2, ITGB1, MYO18A, DGKQ, NAA15, GOSR2, NAGLU, COPG1, RAB5A, PPP2R2A, PRPS2, IPO7, SDF4, URGCP, RANBP1, AP2A1, SRPK1, OSBPL3, SHD, RAB18, SCCPDH, CNN2, RAB20,
KRT7, AP2A2, GET3, AP2B1, GOLGA7, ARHGEF2, CHMP4B, RPRD1B, MROH1, NADSYN1, STK39, ARL8B, ASAH1, CAPZA2, DPY30, RPS6KA5, TJP2, GOLPH3, TPT1, SLC25A1, MAPK8, NCAPG, STK38, ATAD3A, SNAP29,
RALB, GET4, SCYL1, HLA-H, ARL2, GNPAT, PRKAA1, SORBS1, RAB10, AKR7A2, STARD10, STX17, RPN2, TPM3, ZRANB2, CLASP2, VAC14, HTT, ANXA6, VPS26A, TBC1D17, PDS5A, CCDC22, STX3, TMEM33,
AP3M1, PLEKHA1, MVP, VAPA, LAP3, ACSL5, DCAF1, SGTA, SNX12, ARHGAP18, MYO1E, RAB21, PLLP, ACP1, ARHGAP17, SERPINB6, RAB11A, PPM1B, STX18, NCKAP1, HSPA8, HLA-B, SEPTIN11, COPE, CHMP2A,
SET, FDFT1, S100A9, PLS1, PLA2G4A, PIK3R4, CST4, ACTG1, C11orf58, RAP2B, CD81, AIP, CD9, VPS18, VPS39, PACSIN2, TKFC, ELAVL1, IFRD1, EIF2B2, SEL1L, TMPO, SKP1, ABO, RPN1,
ARFRP1, WNK1, STX5, COPS5, RAB9A, SNX1, TMEM109, GPN1, YWHAQ, CD44, RRAS, PCTP, EPB41L2, FLII, NPM1, GDI2, RAB11B, RANBP9, COPZ1, NACA, UNC45A, NAAA, PCBP1, RMND1, DOCK1,
DTYMK, NIPSNAP2, SRP68, STAM, XPO1, DOP1B, EXOC4, NAPA, CLPB, FLNA, PIP, SCML1, UBC, FANCD2, RPS6KA4, SEC31A, PFKM, TNPO1, RALA, SEC22B, SACM1L, RABL6, RRAS2, MAPK1, CDK11A,
RAB15, SEPTIN8, COPS7B, FUBP1, AGAP1, SEPTIN10, MAP2K4, GOLIM4, MAPK13, ARCN1, CLIC1, MOB1B, ESYT1, ARHGAP1, PIP4K2A, MYO6, WDR77, ERGIC2, MARCKS, CKAP5, CPT1A, RIN1, CLN5, RAB1A, EPB41,
OLA1, SNX8, SCP2, LYN, ATP6V1A, ARL15, TP53I3, NAF1, FGD3, TALDO1, EPB41L5, PHGDH, ARAF, SERBP1, SNX3, RHOC, XPO7, GOPC, ZW10, STXBP5, STAT6, ACACA, PLXNB2, CALM1, IRF9,
ST13P4, ACTB, RAB25, ATP1A1, EXPH5, CDC42, CAND1, SNX2, PKM, WASF2, ITGA6, SEPTIN2, NUDT4, STXBP2, MVB12A, TNFAIP8, MOSPD2, PLEKHF2, TRIM28, GLMN, HSD17B4, SCFD2, HGS, CAPZA1, YKT6,
SLC25A3, NUMA1, EML4, VTA1, RNPS1, SRP9, ATP6V0C, UBE2N, ARF4, APEX1, APOL2, LRRC59, EXOC3, KIF11, ARHGAP8, UNC93B1, WASHC2C, MYL12A, TLN1, YWHAG, SAR1B, SRP14, TBC1D9B, PICK1, ECPAS,
EFHD2, NTPCR, PRRC1, YWHAE, SNX13, RAB8A, RBFA, MAGED2, UBQLN1, SNTB2, RIGI, CLDN3, VPS33B, ADD1, STAU1, PTPN6, UBE2O, PIGS, PPP5C, CDC42BPB, DKC1, ANXA11, NIPSNAP1, ROCK1, TMOD3,
SQOR, DDB1, BABAM2, HOOK2, SAR1A, PDXK, TFRC, ERBB3, MYH9, GOSR1, MYO1C, BPNT1, ATP6V1C1, VPS28, B3GAT3, CASP10, PTER, ERLIN2, EIF2B4, COPG2, LANCL1, LTN1, DUSP23, EXOC7, COPB1,
COPS3, EXOC5, PAICS, MX1, NIBAN2, VPS33A, EPB41L1, ABI1, CALR, SLK, SIGMAR1, CDK5, TAF2, ACTN4, ITGB4, TTI1, PTGFRN, ATP6V1E1, CBS, ITPK1, GAPDH, HAUS1, MTOR, LGALS3, RUFY1,
ERBIN, TRAPPC5, USE1, VPS29, ADAP1, SNX27, PHLDA3, LDHA, RAB35, DIAPH1, IRS1, CWC22, MYOF, NEDD4, GAPVD1, CUX1, FAR2, GPRC5A, ADRM1, TBC1D10B, RACK1, DYNC1LI2, ANXA4, CSNK2A1, VPS16,
STAT1, LIMS1, DTNBP1, ATP6V1H, CLNS1A, AP1B1, CDIPT, DHX15, STRN3, LAMTOR3, SYK, NEU1, CDK1, ANXA2, EXOC1, MINPP1, ARF1, PSAP, KANK1, BZW1, COG3, ANXA7, MYL12B, VPS51, NF2,
ENO1, HADHA, COPA, COPS4, ZC3H15, SART3, ARL6IP1, CFL1, SH2D3A, SSRP1, PHB1, RAB2A, KRAS, VRK1, AP3D1, IPO4, MYL6, LRRC57, UCK2, ACSL4, LRPPRC, BAG6, HSDL2, GCN1, WDFY1,
CAPG, RPS6KA3, GNA11, RSU1, CYTH1, PDCD10, FNTB, TPD52, WASHC3, ANXA9, RAB3GAP2, LDHB, ARAP3, CWC27, PITPNB, UBQLN2, HAX1, VPS37B, GOLPH3L, MAPKAPK2, YIF1A, AP2M1, EHD4, TELO2, ATP6V1B2,
EHD1, CLCN7, PIK3R1, SCOC, ARF3, PPP1CA, PTGES2, CD46, ATG3, STIP1, OSBPL8, SAMHD1, RAB5B, C1orf35, MCM2, WDFY3, RINT1, ARL1, COG1, RB1, NAP1L4, PRKDC, CTNNB1, LEMD3, CAPZB,
ARF6, STAT5B, MAP2K3, TBC1D15, ILK, BNIP1, PRP4K, SMC4, MYO1D, MYO1F, MYH14, CTNND1, VPS36, CASK, OXSR1, HIP1, CHP1, COG4, PIP4K2C, GM2A, SCAMP3, PDZD8, ADD3, FIG4, PGAM5,
GNE, VAPB, ZFPL1, LRBA, CYTH2, VPS25, CHMP6, RHEB, ALYREF, STX4, PYGB, ATR, MSN, SRP54, ITGA3, ECSIT, XPO4, PHLDB1, STXBP3, PFKL, RAB7A, KLC4, AKT1, SMG1, COPB2,
SUPT16H, PTK2, PSEN1, SGK3, SH3GLB2, PDCD6, AGR2, PRKAR2A, RPS6KA1, XPOT, STX12, REPS1, GPATCH8, PRDX1, DCTN2, RAB6A, COG6, CSNK2A2, SH3BP1, SEC61A1, VPS4B, ARFGEF2, EXOC8, SELENBP1, ENY2,
PKN2, PTK2B, AGPS, TAOK3, EPB41L3, SLC25A5, LBR, PGAM1, DNAJC6, USO1, COMMD5, IQGAP3, PMF1, WDR11, PLIN3, ACSF2, GDI1, CDC42BPG, PLEC, ATP6V1D, PTPN9, SMAD4, GTPBP1, CNOT9, CPNE1,
GBE1, EPHB2, STOML2, DYNC1H1, CTSA, IQGAP1, DRG1, NSDHL, YWHAB, JAK1, ABR, MAP4, SETD3, GPA33, VPS45, RAB43, MYO1B, ERGIC1, FASN, PRMT5, GID8, IFIT5, SMAD2, PRKCA, LYAR,
PRKAB1, STAT3, CUL3, PRKAG1, AP3B1, STAT5A, PDS5B, COPS8, AHNAK, CASP3, BCAP31, DSTN, ECT2, SERPINH1, KPNB1, RHOT1, EZR, PDIA3, AP3B2, ACSS2, RHOA, SNX6, ARHGEF7, C11ORF48, ANPEP,
CAB39, BIN1, SMC3, SRRM1, PCYOX1, G3BP1, RBX1, ACIN1, BLOC1S1, PIP4K2B, SFXN1, TMED1, SNX5, STEAP3, SNX7, BLOC1S4, HOOK1, TGFBRAP1, TAOK1, SERPINB1, EGFR, RAC2, ACSL3, FLNC, HUWE1,
COASY, CES2, ETHE1, RHOT2, ARPC3, OSBPL11, SRP72, WASH2P, MYL6B, HIP1R, NSF, ELMO1, FLNB, XPO5, SLC30A3, NEK6, DYNLRB1, SETD1A, ARHGDIB, APPL2, ELMO3, NAP1L1, GBA1, WDR26
